# ZNF616 (zinc finger protein 616)

Organism: Homo sapiens
Source: ChEA3 tissue library, lung
Content: genes co-expressed with the factor in samples of this tissue

Co-expressed genes (300):
RP11-648O15.1, RPL21P126, CELP, TCEAL3, GNAI3, RP11-367G18.2, LYRM2, SPATS2, DYNLL1P7, CTC-425K20.1, C12orf43, RPL21P42, IZUMO2, RPL21P66, CLIC4P1, ZNF350, FAM153CP, RP11-23E10.4, RP11-203F10.6, CTD-2550O8.5, PTGR2, SREK1IP1, BTBD10P1, RPS15AP11, RWDD4P1,
HACE1, THAP3, RCL1, DNAJC16, CTD-3214H19.12, RFX4, AC073065.3, GRIK4, IRAK1BP1, CTC-539A10.7, RP11-737O24.3, USP48, EIF2AK2, NUFIP1P1, TIMM23B, AC004953.1, RP1-99E18.2, PPEF1, IZUMO1, IPO7P2, CFHR1, HVCN1, ZNF219, ZNF684, FADS6,
RP11-804M7.1, OLAH, ACBD7, TUBB2BP1, RGS22, FMC1, LRWD1, ANKRD11, ZNF490, RP11-492M23.2, MMP24OS, NPM1P27, ZDHHC24, EIF1AX, AC013399.3, SLC4A8, ZNF814, PBX1, MRPL47, UEVLD, ACTR3, RP11-390M11.1, RPL21P67, C5AR2, DAND5,
SLC35G5, ATF4P3, GTF2IP7, THOC5, CFAP184, ZNF876P, ZNF567, NPY6RP, ZNF264, RPL32P3, HOGA1, GPR82, RPL21P131, RPL15P3, GEMIN6, TMCC1, ZNF8, ARSK, HAP1, RP11-506B6.7, LGALS1, PGA3, ZNF610, RNF157, FHIT,
MYH3, SAMD10, TARM1, LRRD1, TASOR, GLB1L3, ZNF426, MTRF1, PDLIM4, SCNM1, ZNF850, RPL21P119, ZNF714, NACC2, SCIMP, USP9YP3, RP11-680E19.1, PPP3CB, P2RX3, ZNF461, FUBP3, ZNF200, NME6, IPO5P1, TMEM17,
LIAS, RBM20, CASQ1, RPAIN, ZNF90, RP11-226E21.4, NPAT, RNF222, CMB9-22P13.1, ZNF135, VHL, COG7, CNOT4, HSP90AB7P, ATP5MF, SPA17, ZSCAN12, ZNF99, SNX22, P2RX6, TMEM44, UNGP1, DENND2C, DPH6, PRSS27,
MTCO1P11, INSYN1, LA16C-431H6.6, GJC1, NPAP1, PPA2, COX6B2, ASZ1, STX7, ABRAXAS1, NCKAP5, KLK2, ACAN, ZNF525, TMEM191C, C8orf76, CYP2B6, TFB1M, MYL12A, MRI1, CTD-2090I13.3, SVOP, ZNF620, ZNF43, ZNF611,
ZDHHC14, RP11-483G21.3, SMAD9, ZNF225, TTC5, CLNK, CCDC150, SLC25A30, CCDC90B, NDUFAF8, IFT20, AC008565.1, PLEKHD1, DPH1, ZNF431, SDHC, ARSG, PI4KAP1, PRR16, RP11-294O2.1, PAFAH1B3, ZNF526, ISLR2, TRMT10B, TUBB2A,
FAM227B, EBPL, GRM7, WDR89, PLA2G2C, PRORSD1P, AACS, FBXO27, HOXB5, FBXO43, AIPL1, TESMIN, SLC30A3, AGBL1, CNBD2, MRPS22, CTD-2301A4.3, FBXO24, ZNF630, KCNJ16, MRPS31P5, DZIP3, RNF141, ZSCAN22, LBHD1,
MTCO3P21, C19orf44, HCAR1, SLC52A1, POLR2J2, AC009302.2, ZNF334, USP28, ACYP2, KLHL26, AC005281.1, ELFN1, ZNF716, NAIF1, DSTYK, ABHD18, RFTN2, RP11-270M14.1, ZNF599, DNASE1L3, CTC-454I21.3, PDIA3P1, CATSPER2, ALG9, TERF2,
SIX3, GABRG3, CNOT10, ZNF563, BCL2L15, PXMP4, KCNG4, RDH13, IMMP1L, WNK3, KCTD20, RP11-77H9.1, ACSM2B, TMEM106A, TTPAL, FAH, PDE7B, COPS7B, IRGQ, CEP112, CTC-559E9.6, RP11-339B9.1, RP11-484L7.1, EXPH5, EGFL8,
CFAP68, AARD, TNNT2, CCDC152, CYP1A2, FER1L5, PAAF1, ZNF347, ZNF667, SHCBP1L, P2RX4, ZNF544, RP11-44D5.1, UBXN11, ZKSCAN1, AC129778.2, LDHBP1, RP11-820K3.2, DISP2, MRPS10, CCDC198, MYO18A, C8orf44, SYT5, PIP5K1C
